Organism: Caenorhabditis elegans
Source: WormEnrichr library GO Biological Process AutoRIF
Set type: genes linked to the term through PubMed papers that mention both

Genes (39):
age-1, bli-3, ced-3, ced-4, ced-9, cep-1, crt-1, daf-16, daf-2, egl-1, gas-1, gcs-1, gcy-22, gcy-5, glit-1, gst-4, gur-3, hlh-30, hsp-16.2, hsp-4, hsp-6, hsp-70, hus-1, jnk-1, kgb-1,
lite-1, mcu-1, mev-1, npr-1, osm-9, oxi-1, prdx-2, skn-1, sod-3, tald-1, tsp-17, ttr-33, ttr-52, unc-49

Gene list: hydrogen peroxide catabolic process (GO:0042744)
